# compliance

Organism: Homo sapiens
Source: Harmonizome dataset GeneRIF Biological Term Annotations
Set type: biological term
Association: gene-biological term associations from literature-supported statements describing functions of genes
Measurement: association by literature curation

Genes (17):
PTGS2, KRAS, DMD, EDNRA, TTN, EDN1, KCNJ11, MTHFR, TLR4, APOE, LAIR1, CASP3, CDKN2A, CYP11B2, CYP2E1, AGTR1, CRP
